# negative regulation of endoplasmic reticulum unfolded protein response (GO:1900102)

Organism: Homo sapiens
Source: miEAA, GO Annotations indirect mature

microRNAs (19):
- hsa-miR-575
- hsa-miR-324-3p
- hsa-miR-30c-2-3p
- hsa-miR-124-3p
- hsa-miR-1226-3p
- hsa-miR-296-3p
- hsa-miR-4676-5p
- hsa-miR-18a-5p
- hsa-miR-877-5p
- hsa-miR-186-5p
- hsa-miR-29b-3p
- hsa-miR-1180-3p
- hsa-miR-324-5p
- hsa-miR-744-5p
- hsa-miR-183-5p
- hsa-miR-4328
- hsa-miR-132-3p
- hsa-miR-23b-3p
- hsa-miR-196b-5p
